macular degeneration
Danio rerio, Alliance of Genome Resources disease annotations

A retinal degeneration characterized by gradual deterioration of light-sensing cells in the tissues at the back of the eye and has symptom vision loss.

Identifier: DOID:4448
Synonyms: macular degeneration of retina; macular degenerations; macular dystrophies; macular dystrophy; MACULAR DYSTROPHY WITH OR WITHOUT CONE DYSFUNCTION; MACULAR DYSTROPHY WITH OR WITHOUT EXTRAOCULAR FEATURES
Parent terms: is a retinal degeneration; is a Diseases of the Aged
Child terms with annotated genes: occult macular dystrophy (2); vitelliform macular dystrophy (8); bestrophinopathy (1); patterned macular dystrophy (6); retinitis pigmentosa 91 (3); retinal macular dystrophy (5); congenital hypotrichosis with juvenile macular dystrophy (3); ectodermal dysplasia, ectrodactyly, and macular dystrophy syndrome (3); Kuhnt-Junius degeneration (51); degeneration of macula and posterior pole (84); macular retinal edema (15); X-Linked Macular Dystrophy (2)
Evidence codes: IEA electronic annotation

Associated genes (84):
- abca4a (ATP binding cassette subfamily A member 4a): implicated via orthology, IEA based on ABCA4 (Hsa)
- abca4b (ATP binding cassette subfamily A member 4b): implicated via orthology, IEA based on ABCA4 (Hsa)
- adipor1a (adiponectin receptor 1a): implicated via orthology, IEA based on ADIPOR1 (Hsa)
- adipor1b (adiponectin receptor 1b): implicated via orthology, IEA based on ADIPOR1 (Hsa)
- apcs (amyloid P component, serum): marker via orthology, IEA based on CRP (Hsa) | implicated via orthology, IEA based on CRP (Hsa)
- apoea (apolipoprotein Ea): implicated via orthology, IEA based on APOE (Hsa)
- apoeb (apolipoprotein Eb): implicated via orthology, IEA based on APOE (Hsa)
- bada (BCL2 associated agonist of cell death a): marker via orthology, IEA based on BAD (Hsa)
- badb (BCL2 associated agonist of cell death b): marker via orthology, IEA based on BAD (Hsa)
- baxa (BCL2 associated X, apoptosis regulator a): marker via orthology, IEA based on BAX (Hsa)
- baxb (BCL2 associated X, apoptosis regulator b): marker via orthology, IEA based on BAX (Hsa)
- best1 (bestrophin 1): implicated via orthology, IEA based on BEST1 (Hsa)
- bfb (complement component bfb): implicated via orthology, IEA based on CFB (Hsa)
- bmp4 (bone morphogenetic protein 4): marker via orthology, IEA based on BMP4 (Hsa)
- c3a.1 (complement C3a, tandem duplicate 1): implicated via orthology, IEA based on C3 (Hsa)
- c3a.2 (complement C3a, tandem duplicate 2): implicated via orthology, IEA based on C3 (Hsa)
- c3a.3 (complement C3a, tandem duplicate 3): implicated via orthology, IEA based on C3 (Hsa)
- c3a.4 (complement C3a, tandem duplicate 4): implicated via orthology, IEA based on C3 (Hsa)
- c3a.6 (complement C3a, tandem duplicate 6): implicated via orthology, IEA based on C3 (Hsa)
- c3b.1 (complement C3b, tandem duplicate 1): implicated via orthology, IEA based on C3 (Hsa)
- c3b.2 (complement C3b, tandem duplicate 2): implicated via orthology, IEA based on C3 (Hsa)
- cacng3a (calcium voltage-gated channel auxiliary subunit gamma 3a): implicated via orthology, IEA based on CACNG3 (Hsa)
- cacng3b (calcium voltage-gated channel auxiliary subunit gamma 3b): implicated via orthology, IEA based on CACNG3 (Hsa)
- ccl38.1 (chemokine (C-C motif) ligand 38, duplicate 1): marker via orthology, IEA based on CCL2 (Hsa)
- ccl38.6 (chemokine (C-C motif) ligand 38, duplicate 6): marker via orthology, IEA based on CCL2 (Hsa)
- ccr11.1 (chemokine (C-C motif) receptor 11.1): marker via orthology, IEA based on CCR2 (Hsa)
- ccr2 (C-C motif chemokine receptor 2): implicated via orthology, IEA based on CX3CR1 (Hsa) | marker via orthology, IEA based on CCR2 (Hsa)
- cd36 (CD36 molecule (CD36 blood group)): implicated via orthology, IEA based on Cd36 (Rno)
- cdkn1a (cyclin dependent kinase inhibitor 1A): marker via orthology, IEA based on CDKN1A (Hsa)
- cdkn1ba (cyclin dependent kinase inhibitor 1Ba): marker via orthology, IEA based on CDKN1B (Hsa)
- cdkn1bb (cyclin dependent kinase inhibitor 1Bb): marker via orthology, IEA based on CDKN1B (Hsa)
- cfb (complement factor B): implicated via orthology, IEA based on CFB (Hsa)
- cfbl (complement factor b, like): implicated via orthology, IEA based on CFB (Hsa)
- cfh (complement factor H): implicated via orthology, IEA based on CFH (Hsa)
- cfhl1 (complement factor H like 1): implicated via orthology, IEA based on CFH (Hsa)
- cfhl2 (complement factor H like 2): implicated via orthology, IEA based on CFH (Hsa)
- cfi (complement factor I): implicated via orthology, IEA based on CFI (Hsa)
- crp3 (C-reactive protein 3): implicated via orthology, IEA based on CRP (Hsa) | marker via orthology, IEA based on CRP (Hsa)
- crp4 (C-reactive protein 4): marker via orthology, IEA based on CRP (Hsa) | implicated via orthology, IEA based on CRP (Hsa)
- crp5 (c-reactive protein, pentraxin-related 5): implicated via orthology, IEA based on CRP (Hsa) | marker via orthology, IEA based on CRP (Hsa)
- crp6 (C-reactive protein 6): implicated via orthology, IEA based on CRP (Hsa) | marker via orthology, IEA based on CRP (Hsa)
- crp7 (C-reactive protein 7): implicated via orthology, IEA based on CRP (Hsa) | marker via orthology, IEA based on CRP (Hsa)
- cryaba (crystallin, alpha B, a): marker via orthology, IEA based on Cryab (Rno)
- cryabb (crystallin, alpha B, b): marker via orthology, IEA based on Cryab (Rno)
- efemp1 (EGF-like fibulin extracellular matrix protein 1): marker via orthology, IEA based on EFEMP1 (Hsa)
- elna (elastin a): marker via orthology, IEA based on ELN (Hsa)
- elnb (elastin b): marker via orthology, IEA based on ELN (Hsa)
- ercc2 (ERCC excision repair 2, TFIIH core complex helicase subunit): implicated via orthology, IEA based on ERCC2 (Hsa)
- ercc6 (ERCC excision repair 6, chromatin remodeling factor): marker via orthology, IEA based on ERCC6 (Hsa)
- esr1 (estrogen receptor 1): implicated via orthology, IEA based on ESR1 (Hsa)
- fas (Fas cell surface death receptor): marker via orthology, IEA based on FAS (Hsa)
- fbn2 (fibrillin 2): implicated via orthology, IEA based on FBN2 (Hsa)
- fbn3 (fibrillin 3): implicated via orthology, IEA based on FBN2 (Hsa)
- gsr (glutathione-disulfide reductase): implicated via orthology, IEA based on GSR (Hsa)
- gstm.1 (glutathione S-transferase mu, tandem duplicate 1): marker via orthology, IEA based on GSTM1 (Hsa), GSTM3 (Hsa) | implicated via orthology, IEA based on GSTM1 (Hsa)
- gstm.2 (glutathione S-transferase mu tandem duplicate 2): marker via orthology, IEA based on GSTM1 (Hsa), GSTM3 (Hsa) | implicated via orthology, IEA based on GSTM1 (Hsa)
- hspa8 (heat shock protein 8): marker via orthology, IEA based on HSPA8 (Hsa)
- htra1a (HtrA serine peptidase 1a): implicated via orthology, IEA based on HTRA1 (Hsa)
- htra1b (HtrA serine peptidase 1b): implicated via orthology, IEA based on HTRA1 (Hsa)
- il17a/f1 (interleukin 17a/f1): implicated via orthology, IEA based on IL17A (Hsa) | marker via orthology, IEA based on IL17A (Hsa)
- il17a/f3 (interleukin 17a/f3): marker via orthology, IEA based on IL17A (Hsa) | implicated via orthology, IEA based on IL17A (Hsa)
- kdr (kinase insert domain receptor (a type III receptor tyrosine kinase)): implicated via orthology, IEA based on KDR (Hsa)
- mmp2 (matrix metallopeptidase 2): implicated via orthology, IEA based on MMP2 (Hsa)
- mmp9 (matrix metallopeptidase 9): marker via orthology, IEA based on MMP9 (Hsa)
- mt-nd4 (NADH dehydrogenase 4, mitochondrial): implicated via orthology, IEA based on MT-ND4 (Hsa)
- nfe2l2a (nfe2 like bZIP transcription factor 2a): implicated via orthology, IEA based on NFE2L2 (Hsa)
- nfe2l2b (nfe2 like bZIP transcription factor 2b): implicated via orthology, IEA based on NFE2L2 (Hsa)
- nqo1 (NAD(P)H dehydrogenase, quinone 1): implicated via orthology, IEA based on NQO1 (Hsa)
- pon1 (paraoxonase 1): implicated via orthology, IEA based on PON1 (Hsa)
- ppargc1a (peroxisome proliferator-activated receptor gamma, coactivator 1 alpha): implicated via orthology, IEA based on PPARGC1A (Hsa)
- prom1a (prominin 1a): implicated via orthology, IEA based on PROM1 (Hsa)
- prom1b (prominin 1 b): implicated via orthology, IEA based on PROM1 (Hsa)
- prph2a (peripherin 2a (retinal degeneration, slow)): implicated via orthology, IEA based on PRPH2 (Hsa)
- prph2b (peripherin 2b (retinal degeneration, slow)): implicated via orthology, IEA based on PRPH2 (Hsa)
- samd7 (sterile alpha motif domain containing 7): implicated via orthology, IEA based on SAMD7 (Hsa)
- serpine1 (serpin peptidase inhibitor, clade E (nexin, plasminogen activator inhibitor type 1), member 1): marker via orthology, IEA based on SERPINE1 (Hsa)
- serpinf1 (serpin peptidase inhibitor, clade F (alpha-2 antiplasmin, pigment epithelium derived factor), member 1): marker via orthology, IEA based on SERPINF1 (Hsa), Serpinf1 (Rno)
- serping1 (serpin peptidase inhibitor, clade G (C1 inhibitor), member 1): implicated via orthology, IEA based on SERPING1 (Hsa)
- sirt1 (sirtuin 1): marker via orthology, IEA based on SIRT1 (Hsa)
- sod1 (superoxide dismutase 1, soluble): marker via orthology, IEA based on SOD1 (Hsa)
- srsf10a (serine and arginine rich splicing factor 10a): marker via orthology, IEA based on SRSF10 (Hsa)
- srsf10b (serine and arginine rich splicing factor 10b): marker via orthology, IEA based on SRSF10 (Hsa)
- tlr4ba (toll-like receptor 4b, duplicate a): implicated via orthology, IEA based on TLR4 (Hsa)
- tra2b (transformer 2 beta homolog): marker via orthology, IEA based on TRA2B (Hsa)

Further genes annotated to more specific terms (65):
rpgrb, impg1b, clu, anxa5a, cdh1, c9, vldlr, gstt1a, igfbp2b, timp2b, im:7151449, anxa5b, apobb.2, clec3ba, cryba1a, hif1ab, epoa, rx1, igf1, epob, clec3bb, elovl4b, rp1l1b, tlr2, mthfr,
ntd5, fgf2, cdh31, ctnna1, gstp1.2, il6, vegfab, cdh28, cst3, rx2, hmcn1, pdgfrb, rdh8b, impg2a, sod2, rpgra, apobb.1, gstt1b, flt1, gstp1.1, tlr3, impg2b, fbln5, apoba, pdgfbb,
mapkapk3, hif1aa, igf1ra, cryba1b, rdh8a, rp1l1a, chst6, vegfaa, igfbp2a, elovl4a, pdgfba, cfhl5, timp2a, igf1rb, loxl1
